heart right ventricle hypertrophy
Mus musculus (genes given as human orthologs), Harmonizome dataset MPO Gene-Phenotype Associations

Link: http://www.informatics.jax.org/searches/Phat.cgi?id=MP:0000276
Set type: phenotype
Association: gene-phenotype associations from phenotyping studies of knockout mice
Measurement: association by various assays depending on phenotype

Genes (34):
ABCA1, ADAMTS6, ADORA2A, AP2B1, BMP4, CACNA1C, CAV1, CHRD, COL1A1, DNAH11, DNAH5, FBN1, FOXJ1, GAA, GUCY1A1, HEY2, HOXA1, HRAS, LOX, LRP2, MYLK3, NDST1, NPPA, PDGFA, PHC1,
PKD1, ROBO1, SEMA3A, SIRT1, SLC6A4, SLIT3, SOS1, VEGFB, VIP
